Pathway: Ribose-5-phosphate Isomerase Deficiency
Species: Mus musculus
Database: PathWhiz, Enrichment Map gene sets
Identifier: PW122064
Note: members projected from human orthologs

Genes (10):
Aldoa, Fbp1, G6pdx, Gpi1, Pfkl, Prps1, Rbks, Rpia, Taldo1, Tkt
